trochlear nerve development
Rattus norvegicus, Gene Ontology annotations

The process whose specific outcome is the progression of the trochlear nerve over time, from its formation to the mature structure. The trochlear nerve is a motor nerve and is the only cranial nerve to exit the brain dorsally. The trochlear nerve innervates the superior oblique muscle.

Identifier: GO:0021558
Synonyms: cranial nerve 4 development; cranial nerve IV development
Parent terms: is a cranial nerve development
Child terms with annotated genes: trochlear nerve morphogenesis (1)
Aspect: biological process
Evidence codes: ISO sequence orthology

Genes annotated directly (2):
- Hes1 (hes family bHLH transcription factor 1): acts upstream of or within, ISO
- Hes3 (hes family bHLH transcription factor 3): acts upstream of or within, ISO

Further genes annotated to more specific terms (1):
- Phox2a (paired-like homeobox 2a)
